# NST1 binding targets (part 1 of 2)

Organism: Arabidopsis thaliana
Source: Plant Cistrome DAP-seq (O'Malley et al. 2016)
Assay: DAP-seq on native, methylated leaf genomic DNA
Peaks: 11344
Target rule: peak summit from 1,000 bp upstream to 200 bp downstream of the gene start

Genes with a peak near their start (3720):
AT4G38825, FUT11, AT1G26270, AT1G67870, AT5G52390, TOC64-V, AT5G12110, AT1G63206, SUC5, AT2G42300, CYP710A3, AT5G60530, MSS1, AT1G70650, RPS5, AT1G14970, BRK1, AT1G33710, AT2G30550, AT1G74450, AT5G55350, SIP1, AT4G05265, AT5G55150, AT4G00920,
AT2G32500, AT3G59200, BUB3.2, AGD15, ABCC13, BZIP49, AT1G63855, AT1G78720, AT2G17723, AT3G54780, TRA2, NPR1, Tic62, AT4G31250, MYB21, TRM34, MMH-1, GME, AT2G40711, SAL2, BAG1, AT2G30930, NAP, NIA1, AT2G19750,
AT1G27990, AT1G74820, AT1G70782, AT3G02840, AT1G59630, AT3G12860, AT3G51190, AT2G43860, AGC2-1, AT1G50890, AT3G56891, BIGYIN, MORF4, AT2G42180, ABO6, AT1G76250, AT5G08090, AT5G01460, AT1G09650, AT1G69990, AT5G48370, ABCA8, AT1G10390, AT2G15130, AT4G36860,
AT2G28400, AT5G44375, MMD1, AT2G24310, AT5G26731, AT1G72580, F8H, AT5G18755, SYP112, AT1G78280, AT3G04200, AT5G65130, AT2G21727, BLH11, AT1G25260, UXS5, AT1G48870, AT3G45320, AT2G19300, AT5G54365, PUR7, AT1G43610, KAC2, PAHX, AT3G45510,
GAUT14, AT3G17770, AT1G26680, AT2G05790, AT3G58210, AT3G22410, AT2G22580, NAC011, AT5G15050, AT5G17980, AT4G28330, AT4G31620, ECT8, AT2G35310, AT1G47390, AT3G06090, GAE3, ADF5, AT1G48740, RR18, AT3G04550, AT1G32160, AT1G31720, AT1G12850, AT5G20660,
MEE27, CNGC15, PAP28, DEG9, CERK1, EXPB2, PHT1;5, SMAP2, HDG7, AT3G45965, AT5G14602, AT2G29360, AT3G18170, AT1G43010, AT4G29770, AT5G14995, AT5G05370, AT1G65140, ROC4, AT3G43750, AT2G02970, GGPS2, AT3G58250, AT4G29450, AT3G05350,
FLA12, IQD5, AT3G17740, AT5G25930, AT2G15300, PLIM2b, AT1G10090, FLS5, AT3G08670, ACA2, EMB2217, AT1G68470, AT3G58450, A/N-InvC, AT3G25600, mMDH1, AT1G52780, AT1G05615, AT3G28190, AT2G25052, AT1G72230, AT4G23900, AT5G15690, AT3G63360, AT2G21440,
AT4G39020, AT5G10590, AT2G03310, AT5G07610, UGD2, AT5G07910, CRK36, AT3G57540, AT4G10596, AT2G38790, AT4G39630, HEMA2, AT1G13755, ANAC087, GSTU25, AT4G18490, AT1G43600, AT1G23530, AT3G20490, AT1G68568, AT1G02830, AT2G41950, AT1G73950, WNK5, AT1G29465,
AT1G29570, AT2G26470, ftsh10, HEMA3, P5CS2, AT5G01030, AT5G04980, AT3G24260, AT3G49330, AT5G14560, AT1G33925, WOX5, AT5G17847, AT1G57780, AT3G53490, SYD, AT1G29580, AT3G49810, AT5G43190, AT2G34530, PLSP1, AT1G35183, AT1G11800, cPT6, AT1G59850,
LBD25, AT4G03505, AT4G32970, ARABIDILLO-1, AT3G06920, AT5G66150, AT1G13640, STP4, AT3G46800, AT4G16030, AT5G64030, TRXF2, AT3G43940, AT5G16810, AT2G42370, TOC33, CAX6, AT2G05812, ERL1, AT5G63020, AT1G65830, WLIM1, AT3G01620, AT3G42180, CRY2,
AT2G20465, MSR1, DAA1, TCX2, AT1G79620, SUVR2, AT1G69460, AT5G52330, CYP86A2, CRF7, AT1G53010, NAC061, AT2G15730, CPL2, AT1G64130, UGT74D1, AT5G65305, CYP78A6, AT2G36570, AT5G02180, AT3G23060, PUM19, AT2G21550, AT3G59460, ANNAT4,
AT3G50620, AT1G60640, BLT, AT2G40530, AT2G41473, TBP1, VAP27-1, AT4G32790, ABCB1, AT2G03110, MGD1, AT3G11770, AT1G22080, GRH1, AT5G25330, AT5G37040, MEA, HDH, DUR, AT3G17780, AT3G06630, AT4G32440, AT5G03810, AT3G62050, AT1G12960,
TRM30, AT4G17000, AT3G47660, ATTRX4, AT4G14530, KNAT7, RTFL19, AT3G22030, Iqd4, CLE18, AT1G74360, ACS, NACA5, AT1G30440, AT3G63320, EXPA6, CAT4, PDH-E1 BETA, AT3G27770, AT1G77270, AT2G34080, AT1G30260, EDA24, AT5G25840, HFR1,
OLEO4, UXS6, DD11, AT1G79480, MIR822, AT2G28605, AT1G66420, AT1G57600, U1A, AT5G56452, CRK7, AT3G16350, AT4G14990, AGC1.5, AT4G16745, AT1G55680, AT5G64460, PRA1.B2, AT2G44390, MIR156d, AT1G67855, SCPL34, AT1G53250, TRN2, iqd2,
TUA2, LTL1, RTM2, CASP1, PER64, LAC17, AT5G07810, BGAL16, YSL2, GXM3, RPD1, OPT3, AT5G20600, AT3G20850, AT2G43030, AT4G00610, AT2G31700, AT2G19210, UXS3, AT3G23880, TET13, AT1G75800, AT4G36580, AT4G13220, AT5G11990,
AT1G20120, NAC077, MYB26, AT1G52860, AT3G11385, AT4G08730, AT3G51670, NAC083, LON4, AT1G60750, AT2G44581, AT1G08910, CML30, AT4G16355, AT2G23060, AT5G44440, EMB1865, ATLIG4, AT1G76630, AT1G65560, AT5G48940, AT5G57400, AT3G03770, AT2G29930, cpHsc70-2,
AT5G44690, AT2G31725, AT2G22660, AT1G21080, AT3G52320, AT5G14020, ROPGEF5, AT2G24170, MAMI, AT2G16270, DOX1, STM, AT3G57020, AT3G49320, CID6, AT4G35985, AT1G34575, AT1G10690, AT3G15055, AT3G62730, VAMP726, AT1G66900, OPR2, AT1G52050, AT3G05935,
AT1G33010, LCR2, AT5G62580, AT3G14510, AT3G53810, AT3G05320, AT4G12170, HRD, WAKL5, TPX1, MEE32, AT1G30050, AT3G06780, FHY1, IRX9, AT5G51190, AT1G67520, AT4G30030, PDE327, AT1G11110, NTL, GPAT9, AT4G17080, AT3G14470, AT5G49900,
AT2G39870, AT5G46920, AT1G03540, AT3G15770, AT4G16530, AT5G08340, GAD2, AT2G20030, AT3G60560, AT5G62420, PUM22, AT5G16880, AP19, HMT-1, GSTF12, AT4G00030, AT3G19940, AT5G36080, AT1G23070, AT5G43020, AT3G59240, OPT5, VOZ2, AT2G19090, AT4G38650,
AT3G24710, AT5G19473, PCAP1, AT1G21340, AT1G27850, AT3G25130, ATRER1A, DOF4.7, AT5G27220, AT4G15820, AT5G17350, AT2G20760, ATOEP16-4, PYL3, GRP19, AT5G11820, NF-YA3, AT1G27260, AT3G59350, KPL, AT5G54940, AT5G35950, AT1G01890, AT5G44950, AT1G19900,
AT1G75860, GATA9, RLP7, RALFL20, RALFL19, AT1G22480, AT1G74830, AT1G01500, AT5G41765, GDPD2, AT2G48080, AT1G65570, AT1G76780, AT5G41110, AT4G23330, PFK7, NDP1, AT5G15750, CRK31, HDA18, TBL19, AT3G52760, GCL2, ARF16, AT1G18382,
AT4G30872, AT1G69790, JAC1, ABCA7, PP2-B10, ENODL3, BBX10, RTFL2, AT5G15570, AT2G28770, AT1G67000, AT2G18196, ABCB3, AT4G22240, AT1G73340, AT5G64130, CIPK3, SK7, AT1G33290, AT5G03450, AT2G32320, AT2G41770, APG5, AT1G31550, AT2G44760,
AT3G03847, AT4G35670, AT4G05270, AT3G07840, ZPR2, NSP3, AT1G80320, AT1G67856, AT5G67640, CPK5, AT2G14500, AT1G09820, AT5G57345, AT2G38690, LSF1, AT4G38640, IAA31, AT5G60650, AT5G46270, HWS, AT3G08570, AT1G03506, AT4G32800, AT4G37510, AT1G28260,
AT5G53960, PAP1, AT1G13920, AT2G43610, AT5G46105, WIH3, AT3G20978, IRE, UBC33, AT3G06000, IRX14-L, AT5G03452, AT2G19920, sks18, WOX10, AT1G32930, AT3G58220, AT1G65160, AT5G24000, TPX2, AT2G24240, AT4G19360, SDP1-LIKE, AT5G52552, VAMP724,
AT4G34730, AT2G15110, PIF4, OXS3, NIP2, RAN2, AT5G58110, IRX6, AT2G31390, scpl30, LRE, PHB4, DAZ2, CYP96A11, AT5G28237, AT3G59270, AT3G01450, CHX24, AT4G27900, AT1G55240, FAP3, AT5G42203, AT4G08740, AT5G51840, AT3G05858,
AT1G69523, XTH19, AT3G59110, AT1G79470, RNS3, AT4G13550, AT1G23040, AT3G44955, AT4G24070, IDA, AT1G63205, AT1G30130, AT3G52830, AT5G44345, AT1G10780, AT4G38050, AT5G27010, NFD1, AT5G58720, AT4G36370, AT1G77890, FLA17, AT5G26080, AT5G11027, AT2G18330,
AT2G37540, AT3G19310, AT1G70518, AT3G05905, AT5G28010, AT3G27220, AT5G13340, AT5G05230, AT1G69470, AT3G48237, AT2G25050, IQD19, AGL87, NFD4, RUB1, AATP1, AT2G43960, AT3G54130, AT1G27070, DGK3, AT2G38150, AT1G50580, ARO3, AT3G19230, AT1G79190,
AT5G57410, RPN12b, AT1G04990, AT3G58400, AT1G09880, AT3G07730, AT5G25475, BBD1, CRK15, AT2G39420, AT1G77260, PRA1.B4, AT2G43250, AT3G61790, AT1G25988, AT1G15850, SDG38, AT2G48075, AT4G16410, AT1G14260, AT3G61389, AT4G30650, NF-YB3, LCR60, RD2,
AT1G66855, AT1G53366, AT3G26490, PRA1.A2, SGR2, AT1G47920, AT1G13370, AT3G50674, AT3G02590, AT5G54375, AT2G35430, AT4G09940, AT2G34820, ADS1, AT1G23050, AT3G11405, AT2G05310, AT3G12320, AT2G34170, AT2G15640, AT3G56230, AT1G64625, AT3G05810, AT4G10330, NUDT11,
AT1G26410, ASML2, WRKY49, MIR167c, AT2G04845, AT1G71410, AT5G66790, AT1G64800, AOX1C, FAB1B, AT1G02540, GTR1, AT1G50680, AT3G05746, AT5G58980, AT4G13210, RRP41, AT4G40085, AT1G71730, AT5G37920, UBP18, CLE1, AT2G34380, AT5G46490, AT5G66390,
CLE16, IAA10, AT5G23170, AT1G77940, CPK29, ML3, AT4G35030, AT4G37170, AT1G23250, AT1G62690, AT3G09550, AGP19, AT1G76892, AT3G27640, NIMIN1, AT4G19720, RAB28, AT3G05130, PSKR2, AT3G45330, SYTB, GRP5, AT1G56670, HB16, AT5G26740,
AGL52, AT4G12750, GATA12, AT4G03285, PnsL2, UGT76C1, COBL10, FRO8, AT1G80850, MTM1, scpl28, AT5G42210, AT2G32520, AT3G11510, UPS1, AT1G29100, KT1, AT3G18050, AT1G20520, AT4G31010, AT5G55870, AT3G48400, AT1G27890, AT1G21695, AT1G57720,
AT4G34950, RID2, USP, AT5G27550, AT2G29290, SGP1, AT3G10680, AT4G39952, AT4G08530, AT5G20885, HSL1, AT5G35631, MAP65-8, AT3G21338, AT2G18900, RUG3, AT1G66940, CYP96A2, GXMT1, AT4G16235, APX3, AT1G19390, LCR, AT3G63380, AT5G43400,
AT3G15040, AT3G57460, AT3G46930, AT3G47610, AT5G11325, CDG1, AT3G10590, CLE9, GLN1;4, BAG2, PYD4, AT5G38490, AT5G01890, AT1G34580, RIN1, AT1G36980, AT1G72800, AT4G26380, MPK7, AT1G11510, DSS1(V), RLK, DHAR2, AT3G01316, AT1G72620,
AT2G31410, DAR5, AT1G20110, AT5G64450, AT3G60990, KLCR3, AT4G10010, LCR38, AT3G52345, RCI2A, EIR1, AT5G42010, THO1, AT4G08910, AT1G60700, VSR6, PKS2, AT1G56085, AT3G12420, AT2G16050, AT3G17750, AT1G58225, AT1G51900, AT1G22570, AT5G03430,
AT1G70720, AT3G27090, AT1G52450, AT3G53010, AT2G19410, AT2G21725, AT2G18721, FRS12, MIR166d, AT1G13310, AT5G04730, AT1G28160, RLM3, AT3G22720, NRT2.6, AT3G25597, AT4G10290, AT3G58730, AT4G09970, AT1G04501, AT3G46760, GL2, AT3G43623, AT3G13277, AT4G15040,
SPPL2, AT5G56890, AT3G45820, AT1G64680, AT4G39050, RGS1, BAP2, AT1G68820, ATPMEPCRD, AT4G04260, AT4G31170, AT5G20160, AT3G03510, AT1G30282, AT5G55950, AT3G23270, AtIPCS3, LCR56, APX6, AT4G11410, AT3G50835, AT2G02960, GLYI8, AT4G36170, AT1G65010,
AT1G32860, AT2G22270, AT2G29780, AT3G01322, AT3G24255, AT4G21250, PDLP1, HA7, AT3G19530, CAX1, AT5G18160, AT2G34890, MAN1, AT1G53760, AT4G04972, AT4G38870, AT5G17850, AT4G01328, AUR3, RLP47, DJ1A, AT1G01100, TMN6, AT5G06790, AT5G25340,
AT1G23460, CPK25, TUB6, AT2G39855, AT3G48210, DRP4A, AT1G65950, IAR3, SUC6, AT5G38000, AT3G57850, AT1G66510, IQD18, AT1G59710, CLE12, CBL, AT5G43450, AT1G58310, AT5G01740, AT4G19570, AT1G10455, AT1G54420, AT1G71140, AT2G45040, AT5G27945,
AT5G52270, AT3G20650, DFB, BAM6, AT3G43950, AT4G27360, VSR5, AT5G46660, AT4G17210, AT2G36854, AT5G24810, HSFA7A, WAK2, PE11, AT5G20700, AT1G80230, AT3G27630, AT4G16230, PUB12, AT1G18486, AT5G49320, AT2G06908, CPNIFS, DAYSLEEPER, NPC4,
AT1G49280, PBL1, ESP, AT5G11490, AT1G74620, AT5G22545, AT5G16420, AT1G80150, PIRL3, AT3G07070, CAT9, AT3G09960, MIR827, AT1G50690, AT1G70960, AT1G26730, ATAN11, AT3G18460, LEP, AKR4C8, CIPK17, ICK5, AT1G50790, BGAL17, RIC5,
WRKY75, AT3G12502, LEA18, AT1G66860, AT1G10050, AT5G24820, AT1G48510, NAC004, NAC058, TAF7, AT5G52550, AT2G22802, AT3G21000, LSMT-L, AT5G13350, AT5G25550, AT5G16870, AT1G73875, CYP88A3, AT5G59250, AT2G17760, IPT2, CEN2, AT1G02650, AT4G22320,
AT1G33090, 5-FCL, NAC073, ACS7, AT1G66360, MKK8, BPS3, AT3G11760, UCP3, AT3G21790, ACP1, AT5G26130, CAN, PTR1, EDA14, UNE14, AT1G49560, AT3G58860, ALIS1, EXO70G2, BIR6, AT5G24880, AT3G25550, AT2G29790, AT2G28315,
CAT2, BIG, CYP71B38, AT2G43890, AT4G34330, AT1G30760, AT2G16360, AT5G65687, AMT1;3, SKOR, AT5G12236, AT4G37660, FRS7, PERK11, AT2G46375, RABG3d, AT5G07340, AT3G49055, ATBRXL2, TGA9, AT3G16780, AT1G61575, HDR, AT1G03502, RTFL9,
AT1G32880, AT1G16858, AT4G02870, AT1G21790, AT1G17160, MPK16, AT1G01630, AT5G07160, AT4G36790, LCR54, AT1G02760, MEE13, RK3, AT1G51355, AT5G28190, AT1G09176, CB5-C, AT5G25170, AT4G39290, TRFL8, AT3G49230, AT3G43431, AT5G57200, AT5G05945, AT1G65130,
EXPA12, PHS2, AT1G79150, AT1G11170, LCBK1, AT5G40400, AT3G56930, CIPK26, AT3G56430, SCRL26, TPR8, ARI16, AT5G23550, BEL10, CA2, AT5G09280, AT1G76360, AT2G30380, AT5G42050, AT2G46560, EC1.2, AT4G22250, AT2G02370, HIS4, AT5G67140,
COBL6, AT2G20463, emb2731, AT5G22850, AT2G05786, GSTU22, AT3G50400, AT1G50930, AT1G70790, AT1G03510, CKS, VIM5, AT3G28570, AT4G21770, AT3G09870, AT4G33150, AT1G22420, RKD4, XIF, AT1G49200, AT2G03460, AT3G14360, UPF3, BLH5, AT5G52990,
PGR7, AT1G01305, AT1G29200, AT1G55615, CDKB2;1, SRF4, DEG3, AT3G48510, AT1G16000, AT5G37430, PDLP7, CSD3, PARG2, LHY, RBL4, AT3G44006, U2.3, AT5G57640, SmD3, AT3G59840, AT5G55980, CRF6, AT3G06330, AT5G12300, GATA14,
AT3G52460, AT4G02230, AT4G38052, IDH-IV, IAA29, AT5G24879, ASN3, C2, AT1G76370, RGTA2, IRX3, AT3G08740, PDE247, AT1G79030, UNE9, HSFB4, AT3G54000, AT4G01810, AT3G25060, AT5G44550, AT3G51270, AT3G56050, AT5G19440, LCD, UCP2,
AT1G60240, AT5G58990, NF-YB8, AT1G30670, ABIL1, HGL1, AT3G60410, PAP22, AT1G12000, LRX1, RUXF, AT1G52820, ARPC1A, AT4G38100, AT5G17730, PUP6, AT3G06880, NAPRT1, AT1G07190, AT3G57940, AGL41, RIC3, ATL43, AT3G58420, AT3G53650,
AT5G59070, ALG10, ROPGEF10, AT1G80290, ROT3, AT1G02710, HB30, CDC20.4, SCRL13, AT5G41170, AT4G36130, AT1G24580, AT3G25120, ATUBC2-1, AT5G19850, AT1G09794, AT3G19240, AT5G17650, RLP23, PAM1, WNK9, AT2G29370, TPS02, AT5G67540, AL3,
TASIR-ARF, AT5G35160, AT2G41410, AT3G48209, AGP20, AT3G03140, BGLU46, AT3G51700, DREB2B, XLG1, AT3G14490, PHB5, AT3G54040, AT2G21630, AT2G27060, QWRF4, IBR5, PROPEP5, CHLM, AT4G01330, ESK1, AT2G31990, AT1G32470, AT3G24840, AT5G02460,
AT5G23180, AT3G52620, NAP7, CXXS2, AT1G03660, AT3G60070, UGT76D1, AT3G61870, AT5G05985, AT5G43520, AT5G48690, LOX5, CRK26, AT5G66540, AT1G29025, AT3G60110, AT1G70340, AT2G02720, CLE10, AT5G41750, AT3G11380, FBD1, AT2G29040, AT1G24145, AT3G19508,
AT4G00975, AT2G23270, PLDGAMMA3, RHS19, UBC30, ROPGEF1, PGSIP3, AT2G32600, XRCC3, AT2G40095, AT3G46920, ATB BETA, FTA, FDM3, AT5G48710, WAG1, AT3G63003, AT3G53040, AT1G29520, AT5G49060, AT1G62170, AT3G45190, EMB3111, AT3G08520, AT5G50230,
EMB3123, YKT61, AT1G26430, AT3G52350, AT1G53640, AT2G43160, AT5G56120, AT2G31345, AT2G15325, RBCS2B, AT3G21650, GLR2.4, AT5G39450, TPP2, AT4G29030, PRXCA, AT1G63340, VAG2, CYCA3;3, BPS1, AT3G57640, AT4G20420, AT1G69630, AT5G25320, SCY1,
AT1G21440, AT1G77960, PAB1, IRX14, HCD1, AT2G35680, NAC041, CID9, AT2G37200, AT1G16560, SEC15A, 3BETAHSD/D1, AT1G62970, PRMT6, AT5G25920, AT4G19370, AT1G10180, ENODL16, AT-HSFA5, ARF23, ARP2, FY, AT1G52110, XYP1, AT4G33170,
AT5G05020, AT1G29110, AT1G62863, AT3G59020, EMB3135, AT3G09320, SPDS3, AT5G24390, CDPK2, AT2G01870, AT5G03668, AT1G50000, AT1G71940, APRR8, AT3G02880, RTFL8, AT3G49550, CRR6, AT5G38386, AT1G15860, AT1G23510, AT5G57820, AT4G29950, AT1G80520, AT5G56560,
AT2G21760, LCR50, AT1G10530, PERK9, ENODL4, AT5G44990, RPK2, AT3G10440, EXPA14, ATMAP65-6, ABCG35, AT5G64110, AT3G18450, AT3G49190, AT5G60330, AT1G64890, GLN1.3, UGT73C6, PAH2, AT2G37800, SMO1-2, AT1G48230, AT5G23130, AT1G08160, AT3G27680,
GAMT1, CPK24, AT3G24216, PQL3, AT1G11362, AT1G01180, AT2G33320, COBL11, AT3G47540, AT5G11960, AT3G19320, AT5G07135, GPAT5, PAP9, AT1G05960, CYP83B1, AT5G53490, XERICO, RL5, AT2G05430, AT2G15630, GSTU7, AT1G33670, ABCC3, AT1G48970,
VEL1, AT5G33370, AT1G28880, ENO1, CYP76G1, AT2G41190, AT4G18540, AT5G53770, AT3G16880, ABCI9, AT3G60090, AT1G59865, AT4G20250, AT3G54190, AT1G13930, GDI2, AT2G46995, AT2G32905, IDH-V, GSTU14, ABCB17, AT1G54220, AT1G63570, SIP4, AT1G16680,
PIRL4, AT1G79910, AT5G05790, AT1G02380, AT1G69430, AT1G57770, ARI9, AT2G46550, AT3G27210, AT3G18960, AT1G75060, GSTF7, RLP55, AT3G56810, AT3G14855, DVL21, AT5G25420, SUS2, AT3G56760, AT5G05795, AT5G08360, FIP2, AT1G61740, PGSIP1, CYP86C3,
RLP40, AT3G54200, AT1G33530, ZIP7, HMGB3, AT4G26582, RPL, AT5G64500, AT4G28140, AT5G03580, AT2G40070, AT4G03965, ST2A, AT1G74440, TIM50, AT4G24030, AT1G11970, UGE3, CLPB3, CYP71B9, ROPGAP3, AT1G67238, AT3G19330, AT1G57550, MC9,
AT3G20260, AT1G20240, CHX21, AR192, AT1G14250, ABCC7, GAD5, AT2G04810, AT5G05900, AT1G55805, SARA1A, AT2G44130, MAP65-2, AT4G35510, AT5G57970, AT2G47880, AT5G02640, SK21, AT5G26100, AT3G22690, AT3G29630, AT5G16680, AT5G11830, LPAT3, AT5G45630,
AT5G39581, AT3G59080, UGT89B1, CKL6, AT3G45242, AT4G35335, AT1G64255, AT2G41820, NMT1, UNE12, AT2G34030, AT5G10695, AT2G35410, DBE1, AT2G18270, AT2G32910, AT5G27920, BG5, AT4G38560, AT3G45390, AT3G21660, TPI, AT5G52420, PAP18, EGL3,
AT1G53633, AT5G55840, CYP710A1, AT2G20805, MAP65-9, ENODL17, AT1G61795, THA1, SHH1, AT3G50050, TRM6, AT1G65170, AT1G62981, LBD19, BAM5, ABCB18, AT1G48953, AT3G49051, AT5G39480, AT4G31660, NAC046, TT12, SUC7, AT1G65484, AT5G48205,
CYP89A6, AT4G20095, AT1G77730, WAK3, DIR6, AT1G53660, AT2G18860, MPK5, U2.2, AT4G38552, AT1G21470, AT3G44780, AT4G05497, AT5G51890, NAC015, MEF18, MES19, AT1G19740, AT3G21130, AT5G10690, AT1G36070, AT5G24870, DL3, AT1G80245, IAA18,
AT1G35330, RHC1A, AT3G59170, CYP76C2, arpc2b, AT1G16705, CIP111, RPSAb, UGT87A2, AT4G08640, AT1G63530, SAH7, AT4G16220, AT1G10340, AT4G31070, IQD3, AGL97, AT4G23580, TOP1BETA, WOX11, MSRB8, AT3G23255, AT2G46140, AT2G43340, BHLH101,
AT3G59052, AT5G57700, AT1G50120, AT4G30350, AT2G12461, PERK14, AT4G39300, AT1G28690, AT1G64300, AIRP2, LPLAT2, BAC2, AT1G15757, AT2G38500, AT3G13230, AT4G26790, AT1G69485, AT1G79630, NFD3, AT3G22072, AT2G30710, AT3G44100, AT3G63480, AT4G19830, DAR7,
AT5G53650, TUB4, GNA1, AT5G58390, AT3G47400, AT1G65120, AT1G23180, AT3G23175, SCL33, AT5G37050, AT2G39415, AT5G37310, CXIP1, AT2G39040, KOB1, CRK12, DRP4C, TPR13, AT4G10925, AT3G01324, AT2G27520, AT5G18220, AT1G75070, MAP70-5, AT2G33090,
AT3G47180, AT4G36420, AT4G19160, MYB14, A/N-InvA, EXPA10, AT1G53380, AT2G03810, HIS1-3, CYTC6A, RHL41, AT1G64120, PCR11, AT1G23850, ERF71, SIM, SHOT1, AT3G51580, AT1G03670, AT5G43455, AT1G49900, AT1G62760, PIR121, AT3G25200, AT1G28700,
MIR847, CDSP32, AT2G36500, TET16, AT1G12855, DCL4, AT1G65780, AT3G50290, RHS16, AT4G40000, OFP4, AT5G61510, TPPG, ERL2, AT4G12190, AT5G39460, SPPL5, AT2G44925, GRP2B, AT5G28320, FAP1, AT4G37860, AT3G24615, AT3G05327, TAF11b,
AT3G46500, CKB3, GSL04, AT1G74860, AT5G08560, AT2G03010, AT4G00305, AT1G52320, MRPL11, AT5G08390, AT3G16600, AT1G26390, AT3G25430, AT3G56360, AT4G09120, AT5G24510, ABF1, AT4G17713, RAP2.4, MAC5B, APEM9, AT3G63290, PIF7, AT3G25590, AT1G48400,
AT2G44400, AT4G31615, AT5G56530, AT2G38900, SCPL15, RR16, GSTF4, AT3G53320, TCH4, AT2G29670, bZIP42, AT3G20460, AT3G07310, AT1G64010, AT2G27410, AT5G51260, AT2G04300, DAN1, AT5G22660, AT1G35170, AT4G18090, AT3G47910, AT3G05741, EXPA4, AT2G05330,
AT5G61890, AT3G28580, AT1G72180, AT2G46567, AT2G28426, AT1G70120, scpl20, CYP71B4, CBF2, AT4G28790, AT5G65180, HSBP, LAC7, AT3G25960, CRR28, AT2G34300, TPL, GFAT, GUT15, AT2G24545, FC2, AT2G20500, ERH3, AT1G14430, AT3G59340,
AT5G60080, AT5G66658, AT5G48510, AT5G55050, AT3G44755, AT1G32140, AT3G61930, ARI13, AT3G53400, AT4G08555, NUDT8, DEP, AT1G70250, WDL1, LUL4, AT2G27670, AT5G26114, AT5G35730, AT4G38090, AT5G57760, AT1G50980, AT4G11680, AT4G29630, AT5G36280, AT5G62900

Family: NAC
Product: NAC (No Apical Meristem) domain transcriptional regulator superfamily protein
GEO sample: GSM1925591
